Compound: PD138628
Species: Homo sapiens
Database: Probes & Drugs

Targets (12):
- HDAC9 (histone deacetylase 9): cellular pActivity 4.08
- HDAC5 (histone deacetylase 5): cellular pActivity 4.08
- HDAC3 (histone deacetylase 3): cellular pActivity 4.08
- HDAC4 (histone deacetylase 4): cellular pActivity 4.08
- HDAC1 (histone deacetylase 1): cellular pActivity 4.08
- PTGES (prostaglandin E synthase): covalent; biochemical pActivity 5.7; cellular pActivity 5.7
- HDAC11 (histone deacetylase 11): cellular pActivity 4.08
- HDAC6 (histone deacetylase 6): cellular pActivity 4.08
- HDAC8 (histone deacetylase 8): cellular pActivity 4.08
- HDAC2 (histone deacetylase 2): cellular pActivity 4.08
- HDAC7 (histone deacetylase 7): cellular pActivity 4.08
- HDAC10 (histone deacetylase 10): cellular pActivity 4.08
